Phenotype: normal meiotic spindle pole body
Species: Schizosaccharomyces pombe
Database: PomBase single-locus phenotype annotations
Description: A physical cellular phenotype in which the meiotic spindle pole bodies are normal (i.e. indistinguishable from wild type) with respect to structure, composition, location, and orientation.
Identifier: FYPO:0007245
Synonyms: normal meiotic SPB; normal spindle pole body during meiotic cell cycle
Parent terms: is a normal subcellular component

Genes whose perturbation gives this phenotype (1):
- dma1 (mitotic spindle checkpoint ubiquitin ligase Dma1): dma1delta (deletion, microscopy) PMID:20980623
